Organism: Gallus gallus
Source: Gene Ontology annotations
Aspect: biological process
Evidence codes: IEA electronic annotation

Genes annotated directly (1):
- MAP3K13 (mitogen-activated protein kinase kinase kinase 13): involved in, IEA

GO term: positive regulation of branching morphogenesis of a nerve
Any process that activates or increases the frequency, rate or extent of branching morphogenesis of a nerve.
Identifier: GO:1905492
Synonyms: up regulation of branching morphogenesis of a nerve; up-regulation of branching morphogenesis of a nerve; upregulation of branching morphogenesis of a nerve
Parent terms: is a positive regulation of developmental process; is a positive regulation of multicellular organismal process; is a regulation of branching morphogenesis of a nerve
Regulates: positively regulates branching morphogenesis of a nerve
